Organism: Homo sapiens
Source: Enrichr library PhenGenI Association 2021
Set type: genes mapped to variants associated with a trait
Resource: https://www.ncbi.nlm.nih.gov/gap/phegeni

Genes (41):
- RAD51B (RAD51 paralog B)
- RPL26P19 (ribosomal protein L26 pseudogene 19)
- LINC00977 (long independently transcribed non-coding RNA 977)
- RPS2P1 (ribosomal protein S2 pseudogene 1)
- CDKN2B-AS1 (CDKN2B and CDKN2A antisense cis and trans regulatory RNA 1)
- RPL17P25 (ribosomal protein L17 pseudogene 25)
- MIR6808 (microRNA 6808)
- CYP19A1 (cytochrome P450 family 19 subfamily A member 1)
- BRCA2 (BRCA2 DNA repair associated)
- AKT1 (AKT serine/threonine kinase 1)
- MECOM (MDS1 and EVI1 complex locus)
- HNF1B (HNF1 homeobox B)
- SH2B3 (SH2B adaptor protein 3)
- RPL21P43 (ribosomal protein L21 pseudogene 43)
- TENT5A (terminal nucleotidyltransferase 5A)
- EIF2AK4 (eukaryotic translation initiation factor 2 alpha kinase 4)
- MARK2P12 (MARK2 pseudogene 12)
- MXRA8 (matrix remodeling associated 8)
- NEK10 (NIMA related kinase 10)
- ATXN2 (ataxin 2)
- BRAP (BRCA1 associated protein)
- TERT (telomerase reverse transcriptase)
- MAP3K1 (mitogen-activated protein kinase kinase kinase 1)
- GBA1LP (glucosylceramidase beta 1 like, pseudogene)
- RALY (RALY heterogeneous nuclear ribonucleoprotein)
- FGFR2 (fibroblast growth factor receptor 2)
- LINC00824 (long independently transcribed non-coding RNA 824)
- RNY1P8 (RNY1 pseudogene 8)
- BABAM1 (BRISC and BRCA1 A complex member 1)
- XPOTP1 (exportin for tRNA pseudogene 1)
- KRT8 (keratin 8)
- FRY (FRY microtubule binding protein)
- CDKN2A-AS1 (CDKN2A antisense RNA 1)
- MTX1 (metaxin 1)
- MTND1P36 (MT-ND1 pseudogene 36)
- MIR4693 (microRNA 4693)
- KCNH1 (potassium voltage-gated channel subfamily H member 1)
- MYEOV (myeloma overexpressed)
- MIR3164 (microRNA 3164)
- LOC643623
- ERVFRD-3 (endogenous retrovirus group FRD member 3)

Gene set: Carcinoma, Endometrioid
